Gene set: Coarse Tremor
Species: Homo sapiens
Database: Harmonizome dataset DisGeNET Gene-Phenotype Associations
Link: https://www.disgenet.org/browser/0/1/0/C0234374
Set type: phenotype
Association: gene-phenotype associations curated from genetic association studies
Measurement: genetic association by data aggregation from genome-wide association and other genetic association studies

Genes (9):
SCN8A, HTR1A, ATP7A, ACHE, ADRB2, CYP2D6, CHRM4, TRH, ADORA2A
